# Intestinal infectious disease (disorder)

Organism: Homo sapiens
Source: Enrichr library DisGeNET
Set type: genes associated with a disease
Resource: https://www.disgenet.org

Genes (15):
CCR9, SLC7A5, AFA, CCL27, NOD1, EBI3, LINC-ROR, IL18R1, SLC3A2, IL22, NOD2, SSRP1, STAT3, LEPR, NFKB1
